Disease: mitochondrial Parkinson's disease
Species: Rattus norvegicus
Database: Rat Genome Database disease ontology annotations
Description: A Parkinson's disease that is largely attributable to mitochondrial dysfunction.
Identifier: DOID:0070844
Synonyms: mitochondrial Parkinson disease; mitochondrial PD; mitoPD
Parent terms: is a Parkinson's disease; is a mitochondrial metabolism disease
Child terms with annotated genes: Parkinson's disease 2 (3)
Evidence codes: ISO sequence orthology

Genes annotated directly (1):
- Fmc1 (formation of mitochondrial complex V assembly factor 1): ISO from CTD PMID:29371327

Further genes annotated to more specific terms (3):
Gatad2b, Podxl, Prkn
